InterPro Predicted Protein Domain Annotations
Organism: Homo sapiens
Source: Harmonizome
Protein domains predicted for gene products based on sequence similarity to known domain signatures

## ATP-binding cassette subfamily A member 2
Genes: ABCA2

## Alanine racemase, N-terminal
Genes: PLPBP

## Rhodopsin, N-terminal
Genes: RHO

## Transforming growth factor-beta receptor, type II
Genes: TGFBR2

## Autophagy-related, C-terminal
Genes: ATG2A, ATG2B, VPS13A, VPS13B, VPS13C

## MoeA, N-terminal and linker domain
Genes: GPHN

## SWR1-complex protein 4/DNA methyltransferase 1-associated protein 1
Genes: DMAP1

## Electron transfer flavoprotein, alpha subunit, C-terminal, conserved site
Genes: ETFA

## Copper type II, ascorbate-dependent monooxygenase, N-terminal
Genes: DBH, MOXD1, PAM

## Mas-related G protein-coupled receptor F
Genes: MRGPRF

## Intimal thickness related receptor, IRP
Genes: GPR180, TMEM145

## J domain-containing protein 1
Genes: DNAJC12

## Mitochondrial outer membrane translocase complex, subunit Tom22
Genes: TOMM22

## FYVE-finger-containing Rab5 effector protein rabenosyn-5
Genes: RBSN

## Alpha-1-acid glycoprotein
Genes: ORM1, ORM2

## Domain of unknown function DUF1227
Genes: ERCC2

## Transcription factor TFIIIC, tau55-related
Genes: GTF3C6

## GPCR, family 2, Ig-hepta receptor
Genes: ADGRF1, ADGRF4, ADGRF5

## Glucose-inhibited division protein A-related, conserved site
Genes: MTO1

## Tyrosine-protein kinase, Fes/Fps type
Genes: FER, FES

## ORM1-like protein 2
Genes: ORMDL2

## Glycoprotein phospholipase D
Genes: GPLD1

## Ribosomal protein S8e/ribosomal biogenesis NSA2
Genes: NSA2, RPS8

## NADH-ubiquinone reductase complex 1 MLRQ subunit
Genes: COXFA4L3, COXFA4, COXFA4L2

## D-isomer specific 2-hydroxyacid dehydrogenase, catalytic domain
Genes: CTBP1, CTBP2, GRHPR, PHGDH

## Mucin, catalytic, TM and cytoplasmic tail domain
Genes: MUC21, MUC22

## TATA-box binding protein
Genes: TBP, TBPL1, TBPL2

## EH domain-containing protein 1
Genes: EHD1

## DNA-directed RNA polymerase II subunit GRINL1
Genes: POLR2M

## Ribosomal protein L27e, conserved site
Genes: RPL27

